Artemia salina: curated Gene Ontology annotations
Source: UniProt-GOA
Evidence codes: ISS sequence or structural similarity

mitochondrial inner membrane (cellular component, GO:0005743)
- COIII (Cytochrome c oxidase subunit 3): located in, ISS

GTPase activity (molecular function, GO:0003924)
- P18262 (Ras-like protein): enables, ISS

cytochrome-c oxidase activity (molecular function, GO:0004129)
- COIII: enables, ISS
